# N-Acetylmannosamine

Organism: Homo sapiens
Source: Harmonizome dataset HMDB Metabolites of Enzymes
Set type: metabolite
Association: protein-metabolite associations by manual literature curation
Measurement: association by literature curation

Any mannosamine carrying an N-acetyl substituent (Chemical Entities of Biological Interest Ontology, CHEBI_62164)

Genes (9):
- GNE (glucosamine (UDP-N-acetyl)-2-epimerase/N-acetylmannosamine kinase)
- MTMR1 (myotubularin related protein 1)
- MTMR2 (myotubularin related protein 2)
- MTMR6 (myotubularin related protein 6)
- MTMR7 (myotubularin related protein 7)
- NANS (N-acetylneuraminate synthase)
- NPL (N-acetylneuraminate pyruvate lyase)
- PHPT1 (phosphohistidine phosphatase 1)
- RENBP (renin binding protein)

Link: http://www.hmdb.ca/metabolites/HMDB01129
